Organism: Saccharomyces cerevisiae
Source: YeastEnrichr library GO Biological Process 2018
Set type: genes annotated to a Gene Ontology biological process

Genes (24):
- ERG26 (sterol-4-alpha-carboxylate 3-dehydrogenase (decarboxylating))
- ERG29 (Erg29p)
- ERG25 (methylsterol monooxygenase)
- ERG5 (C-22 sterol desaturase)
- HMG1 (hydroxymethylglutaryl-CoA reductase (NADPH) HMG1)
- ERG12 (mevalonate kinase)
- ERG2 (C-8 sterol isomerase ERG2)
- ERG9 (bifunctional farnesyl-diphosphate farnesyltransferase/squalene synthase)
- ERG1 (squalene monooxygenase)
- HMG2 (hydroxymethylglutaryl-CoA reductase (NADPH) HMG2)
- ERG20 (bifunctional (2E,6E)-farnesyl diphosphate synthase/dimethylallyltranstransferase)
- ERG28 (Erg28p)
- MCR1 (cytochrome-b5 reductase)
- ERG8 (phosphomevalonate kinase)
- ERG24 (delta(14)-sterol reductase)
- ERG7 (lanosterol synthase ERG7)
- ERG27 (3-keto-steroid reductase)
- ERG4 (delta(24(24(1)))-sterol reductase)
- ERG10 (acetyl-CoA C-acetyltransferase)
- NCP1 (NADPH--hemoprotein reductase)
- ERG6 (sterol 24-C-methyltransferase)
- ERG13 (hydroxymethylglutaryl-CoA synthase)
- ERG3 (C-5 sterol desaturase)
- ERG11 (sterol 14-demethylase)

Gene set: ergosterol biosynthetic process (GO:0006696)
